# clear cell adenocarcinoma

Organism: Homo sapiens
Source: Rat Genome Database disease ontology annotations
Evidence codes: EXP inferred from experiment; IEP expression pattern

An adenocarcinoma that derives from epithelial cells which have clear cytoplasm.

Genes annotated directly (4):
- BCL2 (BCL2 apoptosis regulator): EXP from CTD PMID:9754764
- CBX7 (chromobox 7): disease progression, IEP PMID:24375438
- DAXX (death domain associated protein): IEP PMID:23539629
- TP53 (tumor protein p53): EXP from CTD PMID:9754764

Identifier: DOID:4468
Synonyms: clear cell adenocarcinomas; malignant mesonephroma; mesonephric adenocarcinoma; mesonephroid clear cell carcinoma; water-clear cell adenocarcinoma; water-clear cell carcinoma
Parent terms: is a adenocarcinoma; is a Mesonephroma
